Factor: ELF3 (E74 like ETS transcription factor 3) (part 1 of 6)
Species: Homo sapiens
Database: GTRD 20.06
Method: at least one ChIP-seq meta-cluster of the factor in the promoter, -1000 to +100 bp from the transcription start site

Bound genes (18114):
SLC2A10 ADGRE2 PLPBP AP000347.2 ZNF782 NDUFB4 AL356753.1 PLEKHA2 CEP192P1 OAT PRMT6 PSMD9 ENSG00000236420 ZNF354B UBASH3B UBAP1 ENSG00000278985 GLTPD2 GUSB CPT2 SDC3 MIB1 ENHO PSMB5 PRPF18
DNAH9 RWDD3 PDCD6IP ENSG00000186301 ENSG00000215452 MTRF1L ZNF264 VPS51 KLHL11 SHLD1 BAK1 ANK3 ZNF891 COQ8A CEBPZOS FAU GUCD1 CFAP157 SEMA4A NFATC4 ZFYVE16 NUDT7 FABP5 ENSG00000255968 ENSG00000233711
ENSG00000244649 SAP30BP AC015967.1 MYSM1 NDUFA7 TBCEL KHSRP KCNAB1 SEC1P ARID4B Z99943.1 RASSF9 HLA-E ATP6V0CP3 NADK ENSG00000236153 RHEB NIF3L1 HSP90AA1 FGF12 FHL1P1 ENSG00000224321 LINC01038 ENSG00000268400 NARS2
ENSG00000234967 MIR153-1 TMEM106C FAM86GP PLS1 ZNF776 WASHC2A AL078587.1 VSIG1 LOC105371773 MINDY1 SLC39A8 TPX2 HAX1 FAM161B HBP1 TMED7-TICAM2 TAB3 DBT ENSG00000223401 L3MBTL1 IRF2-DT MGAT4B TBC1D10B PLEKHA4
LINC00862 ENSG00000229559 IFT46 EVA1A LOC124900473 COG6 AL356488.2 IFI44L DPH2 CHST11 AC012485.1 CISD1 EMC2 GEMIN2 LONRF2 NME9 GBX2 TRIP11 ZNF607 RTBDN ENSG00000216519 HDGFL3 SAMD10 EIF4ENIF1 C12orf74
KANK2 NUDT17 MLKL FH ACSM1 TRIM7 LOC283299 ENSG00000260430 BEND7 EPCAM SOCS2-AS1 ENSG00000233098 ENSG00000100101 WRAP73 DNAAF4-CCPG1 SELENOH RNU2-63P CD27-AS1 AL513324.1 ENSG00000257489 ENSG00000186184 AUH DENND4A AL160291.1 UMPS
SP140L SUPT6H DIP2C-AS1 MAP1S NPSR1-AS1 TAMM41 PRKCZ-DT ARL3 CORO6 KLHL8 MUC12-AS1 C12orf75-AS1 LOC100996660 ANLN DAB2 AC113615.1 TUBA3FP AL049629.1 KIF12 USP36 LINC02360 ENSG00000272250 ENSG00000255439 SRCAP TRAF6
NPL FAM186A CEP112 WIPI1 EDN1 DEXI METTL26 ENSG00000279875 BSX KIF27 KRABD3 MRTFA ENSG00000226314 CHID1 CSNK1E BCAN-AS2 UBFD1 ZNF268 MIER3 KRABD5 NRIP1 HS6ST1 KDM6B PRR5-ARHGAP8 F2RL1
DSP CPT1C NFE2 SOS1 NAT14 COL27A1 TNS4 AC025947.1 AC099508.2 ENSG00000282097 ENSG00000279068 SAMD11 KIAA0586 MORN1 WDR26 AC121757.1 LPAR5 RFC1 BAIAP2L2 ENSG00000265028 ATP9A KLHL3 EP300-AS1 PCNX4-DT SF3A3
RGL1 RALBP1 ENSG00000227543 ENSG00000255760 FGGY AHR RPS27L FKBP2 HAUS2 RABGAP1 FNDC3B SYCP2 MET TTBK2 PIEZO2 MACO1 TRAPPC4 TCTA MTRR ENSG00000262728 ADAMTS6 FANCL USP24 FAM174C NAE1
POLRMT ENSG00000231802 VWA5B2 UBXN4 AGPS GABRA2 GALNT1 LINC02245 NETO1 ZNF320 NME1-NME2 MOCS2 SCAND3 ENSG00000258230 IRAK2 MT-TN LINC02577 ERICH3 ESPNL WHAMM FMNL3 RPL37A-DT LINC02615 ERLN PCGF3-AS2
PEX14 NMT1 MTHFD2 CNTNAP2 CSF3R AC009486.1 TBC1D31 CCNH ZNF251 BMS1 NFU1 TMEM59L TTL AC093821.1 IGDCC4 CCDC85A BTN3A1 ALDH6A1 TGFB1I1 UQCC1 MAML1 ENSG00000232788 RUFY1 LOC105373223 PI4KB
NR2F2-AS1 LRRC37A11P H4C4 NYAP2 ENSG00000262691 ALMS1P1 TLNRD1 CEP44 TRIM28 AC023509.3 METTL22 AC132872.1 NUP107 HDAC5 RPS28 GPR6 TXNDC9 OLFM3 SHC1 H1-9P NKX6-1 GLA TAF15 AP1S2 XPO4
COMTD1 SRC CSNK1G1 STAP2 ZNF74 NPC2 ENSG00000258017 CBS AC025283.2 FKBP5 CACNA1A MIR548H2 E2F2 KCNJ5-AS1 AL354836.1 SPATA2L ZNF566 RPL39 TMEM192 IFT74-AS1 TDRKH ZNF783 ATP6V0E2-AS1 RIN2 VPS26B
AC092818.1 RNU6-279P ZFHX3 MYG1 GPR180 LINC00114 PPP1R15B DLD ZIM2 SEMA4F IGHV3-74 CYTH4 SEC61A1 MRPL10 ENSG00000267582 ARHGEF1 KDM7A B9D2 UBE3A UCP2 MIR4252 PPP1R35 CEP170B ENSG00000251015 IGFBP7-AS1
MAST4 WDR5B-DT ATOX1 ZNF878 IKBKB-DT TMEM39A ENSG00000267059 RN7SL346P ANKRD33B MAP2K3 CSKMT EXD2 SPAG4 KATNB1 AC104389.5 LAMTOR4 PARD6A CAP2 MRPL37 ERGIC3 SLC45A4 ABAT ZNF593 MATCAP1 ACTB
HAUS5 ENSG00000230641 RNU6-1110P COG2 ENSG00000174840 ENSG00000256030 AC005162.2 KAZALD1 PHIP GAREM2 UBE2J1 ARIH1 LY6S-AS1 MTMR7 ENSG00000283219 SLC4A8 AL357033.3 DCAF13 LINC00667 GORAB-AS1 GGA2 MIR6134 SLC25A42 SERPINB8 DEPP1
LINC01671 FBRSL1 LINC01426 ENSG00000223485 RPS26P9 CDK19 PDF ENSG00000280187 RPL27 DAD1 ENSG00000176912 PKN1 OGFOD3 MSX2 ENSG00000279908 RBM39 B4GALT7 GREM1 SPIRE2 LOC101926948 CCDC159 UBL7-DT LOC124900370 BUB3 CCDC174
CDIPT ENSG00000196390 GJB3 ENSG00000204709 ST14 ENSG00000239523 GLYATL1-AS1 NEMP1 ATXN7L3B ENSG00000228482 ZBTB10 SPRED2 LINC01251 SLC29A4 ARMC8 KRT18P15 STK17B ENSG00000249085 CLMP BRAF PCNA GNL2 RBCK1 TTPA LINC01831
HEXA-AS1 PKD1-AS1 DOK4 ENSG00000267321 ADPGK-AS1 LINC02363 CCDC80 GPX2 AC092168.2 VPS29 MOCS2-DT GLYATL2 PPP4R3A COMMD3-BMI1 LOC100420879 LRRC41 CTNNA1 PDZD9 AC010327.5 PAN2 IKZF5 KCNJ2-AS1 ENSG00000267022 ZNF70 FBRS
LRRC45 ILRUN-AS1 PRRT1B AL357054.4 PEAK1 ADAM29 AC093503.1 LMO3 AC116021.1 OIP5 ARFGEF3 AC012317.1 C5orf22 C16orf46-AS1 GPATCH2 AL669970.2 RNA5SP241 CDK17 WBP11 PHF7 NICN1 JPX ENSG00000279613 ZNF746 ACYP2
MYBBP1A TMEM131L KSR1 SLTM RPS10 ACOT11 PGLS-DT BZW1 ENSG00000261595 NCKAP5L ACBD4 ENSG00000219653 ENSG00000279119 SLC5A2 HSPE1-MOB4 MIR3939 SPATA12 NKAIN1 ENSG00000205360 PPFIBP1 ENSG00000277602 AC011450.1 AC051649.1 UQCR10 FCF1
PRH1-PRR4 LOC101928053 BLVRB LINC02633 TRIAP1 ZNF83 CRLS1 PLOD3 ZNF620 ENSG00000264575 ITGA10 TRMT11 RPL6P28 BDH1 ABHD13 SOX18 AL513320.1 AC013553.3 THAP1 OAS3 FADS3 FGF14 TLR3 LTB4R TYSND1
ENSG00000253477 TRUB1 CARD10 MIR3926-2 SERPINB13 ADAM9 C14orf93 AC025257.1 BBS7-DT ENSG00000274173 BMP4 ADH5P2 TIGD4 C1orf122 HDLBP SSTR5 AC244093.3 SIRT4 AC012409.4 PNPLA2 EMBP1 ENSG00000233038 SMIM15 CHUK ENSG00000225642
FZD9 ANKLE2 TPM1 CRIPTO LRRC70 RAB37 ENSG00000272741 LOC101928708 DDAH2 TGFB1 ENSG00000261725 ENSG00000253320 AP1S1 ATG16L1 SLC27A2 UTP3 MCTP2 ENSG00000260874 SNX10 GPHRB PDE2A AQP1 TEX12 MIR3185 AP4E1
CFAP20DC INIP RCN2 AL592146.1 RINL ATOSA RPLP2 MYPOP CEP135 LOC646012 MTM1 SLC28A2-AS1 NIT1 LOC100505985 PREB LINC00951 MIR4503 CENPB AC008522.1 PRSS51 ATG101 ADSL AC026458.2 ENKD1 CITED2
AC005906.2 DLC1 PLBD2 ZNF799 SPACA9 PTGES2 CCZ1 AKR1B10 LRRC51 RNY3P16 SCARNA13 ENSG00000231648 SUCO DNAJA2-DT ENSG00000280671 AC139530.1 ENSG00000179082 ARID4A PRXL2A SLC12A8 DNAJC16 SLC7A11-AS1 MUC12 FABP3 SMARCAD1-DT
BANK1 ENSG00000279698 MOGAT3 CAMLG ZFP90 MON1B CLK4 WDR62 ENSG00000278999 ENSG00000259738 ASB13 COPZ2 CYGB RFXANK AP3B2 HGS AC106799.1 SYK AC128687.2 NR3C2 RNU6-724P C1QBP GAR1-DT APH1B DPEP1
PITX1-AS1 KLF16 ZNF841 F5 PPP1R11P2 MIR200C NTNG1 IGFBPL1 AL354892.1 PCCB PARGP1 CENPI STXBP1 ENSG00000275646 SPAG9 LOC101927993 TYK2 NDUFB9 PDCD6IPP2 TAF3 SUDS3 FBXO7 RHOJ PTPRH AL683887.1
AL157888.1 NNT PIP5K1B TRAK1 RANBP17 PRECSIT ACOT2 PROSER2 AC060766.4 BEND6 SPATA9 RPUSD2 ENSG00000167807 GFPT1 AL034428.1 LAMA3 SVIL WDR44 GON4L LOC124906194 HEXD TFF2 C20orf203 IL5RA SLC25A30
FAM167A AC092687.2 MYO10 SH3TC2-DT ENSG00000245330 ZC3H6 CDC123 PABPN1 IFT81 HNF4A UBAC2 ITGB1 RALGPS2 ASB8 DDX55 ENSG00000234509 AC018761.2 DCBLD1 ID2 AL513165.1 PET100 LRRC10B LGALS9C ZC3H3 LRRC17
ABCD3 RAG1 CCDC86 EXTL1 SCYL2 ITGB5 TNPO3 MVP GOLGA2 ZBTB37 GPR137 PRKACB INSRR ANXA11 AKAP8 WWC2-AS1 RSBN1 AFAP1 TECPR2 VPS26A SAMD8 TET3 RBM14 YWHAEP7 MIR4470
SCG2 ZNF329 LINC02593 UBE2H CAMKMT TRIM8 MLXIPL TPH2 PPP1R21 TMEM243 MOB1B MMP24OS FABP4 CLCC1 ENSG00000214265 ZNF821 PSMA3 PLEKHA6 AC008438.2 CPSF4 AL139384.2 CCNJL BCL2L2-PABPN1 RHOBTB2-AS1 UBE2I-AS1
RIPK3 HSPA1B BCAS1 SERPINA6 CA8 ACOT7 ENSG00000244300 GINS3 ENSG00000180015 PRP4K NELFA FAM187A JADE3 NLGN1 LINC02256 ARHGAP24 PTPRB CELF2-AS1 CARD8 SAA1 FAM171A2 PTPRZ1 THUMPD3 ENSG00000255104 GEMIN6
NOMO2 ENSG00000187534 MT-ND3 COX15 FBXO22 PRIM2 DVL1 WWTR1 DHX34 GTF3A ENSG00000234476 FSTL3 LRRC37A3 CALU ETS1 PTGDS SLC44A3-AS1 ENSG00000204685 AQP10 C6orf62 SNORD121B PSMD11 GNPAT RECQL AL731577.2
LIN52 TEX22 AFAP1-AS1 HES4 AHDC1 AC011462.2 TENM3 INSIG2 RPL26P20 SLC16A12-AS1 ENSG00000260778 AC093249.2 NELFCD U2AF1L4 GRHL2-DT C8orf76 PDLIM4 METTL23 ZNF774 MTERF3 SPAST ENSG00000226747 FKBP1A CHCHD3 PSMB1
FAM120C RPL10P15 NOC2L MTARC1 GGCX RPL31P7 SIN3A ENSG00000272888 TMEM254 DIAPH1 EIF2S1 FAM114A1 FLNA ORMDL1 ENSG00000273155 SFN GATA6-AS1 CBLL1 TEX9 DYSF ORC6 DYRK1A CLCN3 ARF4 MACIR
MIR4422 PRAP1 NASP PPM1L ENSG00000276784 RTF2 E2F3 GET4 KIF15 XRN1 IGHMBP2 AC113146.1 ZNF211 MPC2 ALG9 ETFA ENSG00000275784 BRICD5 NR1D2 AC110769.2 ZC3H12A ENSG00000158747 LOC100506271 HOXA6 ENSG00000144455
AMER1 ATG12 ENSG00000279663 PUM1 ALAS1 HABP2 SGSM1 GGT7 PCNP UFD1 CCDC83 SLC34A1 DNAJA2 PLD2 IRF2BPL CZIB SLCO5A1 C8orf74 DCAF16 SPACA6 TMEM167A AF129408.1 LOC124900175 AC007106.1 NAXD
SLC38A6 RNVU1-6 DUSP10 LOC105370489 HIP1R ZNF480 RNF20 ENSG00000141858 WAPL PRPSAP2 ENSG00000282827 RMND5A ACO2 NAALADL2-AS3 IFT38 PLPPR1 ZNF738 LOC101928819 PNP DRG2 LOC124902769 DNAJB14 AL031123.2 PPCS SAFB2
ENSG00000267375 HMSD HLA-V GPRC5B EPS8L1 SDR9C7 ENSG00000250282 MT-CO2 ENSG00000249773 RETREG2 ENSG00000223478 TEP1 TULP3 SMC2 DCLRE1A ENSG00000257345 RPL21P2 ENSG00000268107 ENSG00000227971 NSMCE1-DT TBL3 PLA2G12A ENSG00000263958 ALKBH3 CTDSP2
TBC1D23 NUP37 PRKCE ENSG00000226025 TRIM22 KIZ MIRLET7I CCDC190 DAZAP2 NSFL1C MEMO1P4 ZNF582-DT AC009812.1 CDKL5 AC002128.2 MIR1224 LDLRAD2 ENSG00000233008 DLAT SOCS2 ATP5F1E LRWD1 ENSG00000248821 INPP5B FGA
LHX4 CABLES1 DBNDD2 ENSG00000220804 SYNJ2BP FGFR2 MRPL21 ZNF600 ZFP36 CANX EMSY CHEK2 AP001330.4 MTMR14 LEMD3 PPIF ADAMTS7P4 AP003476.1 ENSG00000162840 AC137936.1 UBXN2B PSMG4 ENSG00000232096 MCIDAS AL353801.3
ESAM-AS1 DHX29 SNX14 GK Z99572.1 FASTKD3 PAWRP1 PLD1 SERPINA5 NKAIN4 EXTL3-AS1 METTL25B KRTAP5-4 SMAD1-AS2 ACTN1 PTPN13 SRD5A1 UNC79 AC010761.5 AC243965.2 MORN2 MTCO3P12 RPS6KA2 LRFN4 ENSG00000279584
CHKB JAK3 GLTP LINC02611 ATP5MC2 RPS6KB2 ENSG00000228801 ENSG00000252211 ENSG00000229421 SOX21 SLC37A1 RASSF3 ENSG00000275559 ENSG00000278513 SDC2 CAPZA1 AL157392.3 WDSUB1 ZNF740 ARMC2 TRIM6 ENSG00000229276 CCDC59 AC026202.2 AL451085.1
SNX1 LTC4S ENSG00000198923 AL358176.4 GUSBP1 SEMA4C LINC02569 RASAL1 GALE NUP50-DT SLC49A4 RN7SL89P C4orf36 KLHL28 HGD TARS3 MIF4GD-DT GALNT7-DT OVGP1 SLC35A3 ARHGAP40 CDH17 SLC25A10 TMEM51-AS1 SLC35F4
EIF3D TK1 ENSG00000259060 SSU72-AS1 JAG1 ENSG00000182057 TMEFF1 MRPL52 PSME2P3 ENSG00000262304 ZNF818P AL356966.1 KANSL3 ENSG00000228393 FCF1P3 KCNC4 RAD51 ENSG00000232298 LENG9 KLHL6-AS1 DUSP14 TSKU-AS1 CYP51A1 MAML3 LITATS1
ACSS2 RAB5A BDNF-AS SMARCD2 ENSG00000225513 PMS2CL TAF9 ENSG00000280132 PRCC SEC31B AL050403.2 NFKBIB B4GALT3 GRWD1 ANAPC16 ENSG00000271849 APTR KNG1 POPDC2 GYG1 MAPK6 SON TRPS1 ENSG00000260706 ENSG00000223768
LOXL3 AC006449.6 NAA15 ARF6 TVP23C-CDRT4 ENSG00000228175 TRIM14 ATG5 ABHD4 TMEM209 CPSF2 MIA3 PRDM11 CRYM MYO1B-AS1 TRIM38 AL359878.1 MRPL35 DEPDC1 ENSG00000226864 SDHAP1 ACSM2B PON3 AC025165.4 RNF157-AS1
AC007403.1 RPS18 PTK2B MSTO1 PNRC1-DT RNU6-1067P FBXW9 CCND1 ENSG00000272086 GLB1L2 TSTD3 BRWD1P3 PRKAG2 USP31 OSBPL7 CIAO2B DCP2 PDZD11 NOP9 MRPS33 AC011815.1 SDAD1 TMEM94 KDF1 KCTD18
ENSG00000267174 AC090260.1 LINC01849 DCHS2 TMPO DCTN6 ENSG00000260057 NBEA MTERF1 PRPF40B LINC01775 ALKBH7 TFPI2 ENSG00000126861 AHCYL1 ST20 FARS2-AS2 NDUFV1 VASP CLN3 CAPS2 AP001596.1 DAB2IP AL139230.1 TNRC6A
AC090559.2 TMEM40 ZRANB3 ENSG00000237617 AC010542.2 AC100835.1 SLC44A1 MTA2 SMCHD1 GDF9 ENSG00000228141 TUBB2A TBCC LOC100129589 CLMN AC068205.2 SNRPF GNAI1 LOC100420119 OGDHL LINC01484 RNASE11 LOC107986822 EVA1C TMEM170B
COX14 IFITM2 B3GNT2 LOC124904542 MAG CKMT2 DHX38 VCF1 ENSG00000272172 FDXR MIR4754 SUGT1P4-STRA6LP HSPD1 C12orf43 PUS10 NOP10 AL139035.1 ZNF644 DDIT4 WARS1 AC011731.1 AL732314.6 DENND2D C1QTNF6 ENSG00000259923
HELLS LIPC DNAJC1 RPL26L1-AS1 SIX5 NPPA-AS1 AGPAT4 CAPZA2 AC026391.1 EFCAB14 ZC3H14 ELL DENND5A FNDC11 CDC50A TTC23 SARDH AC087289.2 SH3BGRL2 CALR DDX11L5 TMX4 ENSG00000248334 SYNJ1 SH2D7
NCMAP TBC1D10C ZNF333 TIMP3 INHBE HARS2 ILF3-DT MROH1 SESN2 SNORD114-29 FEM1B IQCB1 CELSR3 VLDLR-AS1 KLHL35 RGS22 H3P31 RPL18A QSOX1 ZNF311 ENSG00000232722 ENSG00000273259 AC018653.3 DOCK7-DT ZNF296
PPP1R13L ZNF425 AL391262.1 HIC1 AL009181.1 GDF15 SLC38A10 CCT7P2 PIGC VAV1 STARD4-AS1 PRPF40A ACOX3 LRRC36 RNU6-952P SLC25A5 CLGN FOXJ2 PKNOX1 TMEM198B RNF207 TVP23C ENSG00000251453 MFHAS1 ENSG00000203321
ENSG00000278382 WAPL-DT MIR8059 ENSG00000278952 MROCKI STARD13 THBD ABHD8 AC103952.1 CDK5 IFI27L1 GINM1 BARHL1 GSK3A ZNF184 LINC01914 NEDD9 BEST3 ENSG00000283627 GSTP1 AL356309.1 FAM174A LINC02122 PRKCH-AS1 KCTD19
APLF PKD2L2 TPI1P2 ALG14 SNHG7 PLOD2 IGBP1 GNPTG ACADSB CHFR GTPBP2 SETP11 LOC105376892 SNRNP25 RRM2 BBX ILDR2 NARF MT-ND4L ANGPTL8 CXCL17 TRPM8 EML2-AS1 SPTLC2 RNF34
LINC02981 FAM3B SZRD1 RABL3 MIR218-1 ENO1-AS1 MMP16 ST8SIA1 SLC7A2 AC112220.2 PARP11 TTR ARSJ ENSG00000214286 ENSG00000253865 ENSG00000232065 ENSG00000277782 SCGB2B2 MAD1L1 ATG9B AP001453.1 ENSG00000263307 HDAC11 EPPK1 AL360270.3
HLA-A ENSG00000228242 ENSG00000231160 LINC01504 P2RY2 ACSL1 AC074286.1 RBPMS LINC02312 AC245014.3 FIBP ENSG00000217825 ENSG00000237854 RNA5SP222 CEP89 MEAF6 ZNF141 AC092720.1 AC106028.2 AC008686.1 EIF2AK4 FCRL2 ENSG00000273179 KIF2C AL033381.2
ZNF605 GOLPH3L B3GALT5-AS1 CFLAR-AS1 ENSG00000260404 CCDC22 SARM1 C11orf24 NFIC ZC3H12D ATP6V0B CAMSAP2 ENSG00000260170 USP51 TOB2 SNHG16 GALNT10 ENSG00000251504 UBA2 ENSG00000279789 LCDR ENSG00000279863 MED26 AC016876.3 ZFYVE9
BLOC1S4 ENSG00000271616 ADAM10 AC017104.1 ENSG00000272146 LCIIAR ERF SAT2 SPACA1 TMEM154 C15orf40 DPP8 GPN3 KLHL27 PPP4R3B-DT ZNF695 TMEM70 ALDH1A3-AS1 CX3CL1 CBL CENPK ENSG00000224685 PEX6 SIX1 ENSG00000250222
ZFYVE28 TAF1 CYB561D2 ENSG00000279806 OLFM1 POLR2E DVL3 ENSG00000230201 ENSG00000170089 RPL24 NOB1 AC010300.1 PI4K2B BTBD3 ZNF283 ENSG00000216523 PITPNM1 ENSG00000275294 NDUFAF7 CHPF2 KCTD15 STAT4-AS1 KCNC1 ACTL6A SIK3
LINC02542 PRR5 LINC01168 ENSG00000262801 SLC51A AL136164.4 RPSAP52 LSM6 TMCO1 GJC1 EIF1AD ENSG00000279362 ENSG00000226242 ASB6 APBA3 FAM227A AL161756.1 ENSG00000280014 HOXC4 MAGEH1 SRBD1 NUB1 SYNRG XPO6 BEGAIN
INPP1 GCC2-AS1 PWWP2A TMPO-AS1 DUSP9 NAMPT DTWD1 CEP83 CSTA ENSG00000278592 LOC105369885 AGBL5 TOB1 DIAPH3 CIC URGCP ENSG00000164053 ZNF702P UCN2 GNAI3 UBE2K UXT WNT2 KRTCAP2 GNA11
LRRC15 LINC01140 STAC BLTP2 CLEC16A LOC124903387 RMP24 ITGAE PATL1-DT ENSG00000282989 HLA-J NAA20 COX8A TMEFF2 RBM7 ENSG00000271430 TAPBPL KLC3 UBXN11 ABCC12 RPL22L1 AC137590.2 ERCC5 CCNYL1 ZNF597
PRDM2 ENSG00000230216 C8orf82 AC012150.1 SKA1 RNH1 MRPL12 DPM2 ZNF256 RTN2 LTAP1 POLR1H RPUSD4 DLX6 DDR1 FST DHX30 SNHG33 SECISBP2L BHLHE41 H2AC6 GLIPR1L2 ENSG00000249590 ERN1 PAQR4
RPS14 NPTX2 DRC8 IL1B AL356859.1 AL162400.1 WHR1 CUL3 MRE11 SMIM31 TMEM212 ERBB2 LRCH1 LINC01089 DGLUCY PPIA R3HDM2 MTDH OR8B6P TSHZ1 KIAA0232 POLDIP3 RNVU1-2 CDK2AP2 AL138995.1
DMKN DLL3 DCTN6-DT MTMR12 KAZALD1-DT SLC6A20 AC018521.3 PCED1B-AS1 ENSG00000258082 NDUFB11 VPS33B-DT ENSG00000263453 LGALS8 CACNG2 TNFRSF6B HIST1H3C MTND2P11 SPIN3 KIF20B ENSG00000244541 ERAL1 ZNF41 ATMIN CIRSR ENSG00000267001
CDKL2 LYVE1 AKAP11 ENSG00000196295 MMP23B ENSG00000249881 NDFIP1 AC004908.2 TRIM15 LINC01730 RNF32-DT ROCK1P1 GCAT ZNF570 MOB4 PTP4A2 EEF1AKMT3 ENDOV CCL20 SLC35F5 MAPK10 XPO1 ZNF669 ELK3 AP006287.2
ACBD5 DPY19L3 ENSG00000283321 SUCLA2 RGS19 HIST1H3B VCAM1 ENSG00000245910 KCNN4 DZANK1 CIRBP-AS1 CERS5 DHX37 DZIP1L ENSG00000234699 ENSG00000282988 NBPF19 PLEKHA1 ZNF114 SNORD45B EPM2A VARS2 COQ6 AC092941.2 TTC27
RPA2 ZNF696 IFITM1 CCDC144CP CD163L1 LOC124903523 FKBP15 NDRG2 CREBL2 VPS36 FOSL2 STXBP4 PIAS2 GIMAP5 NR1H2 TACSTD2 WDR83OS AC018607.1 ATP5MGL CDK5RAP3 LINC01829 OVOL1-AS1 CCBE1 THUMPD1 ALOX5AP
CDC42EP2 C19orf38 IDI1 AC007250.1 ENSG00000277830 POLE2 ENSG00000282870 MIR4795 ARGLU1 TMEM164 POMT1 SYAP1 ENSG00000178734 MPI GPC6 ENSG00000281974 AC013565.3 ENSG00000283245 ZNF563 LOC102724877 CWF19L1 TAF1D PTPRM LINC00216 ADH5
SPCS3-AS1 ST6GALNAC6 ENSG00000268870 AL365295.1 H3C13 NSRP1 GAA MIR4519 MIR3180-4 SYDE1 LOC124904332 RHOBTB2 TTF2 THBS3 MLEC RAB3IL1 AGBL5-AS1 CSNK2A1 AC004584.1 CUEDC2 NDC1 AC006441.3 NUMA1 SPAG5 PROSER1
LIX1L-AS1 TRMT112 CCDC184 RPL19P11 LOC124905170 BDH2 CARS1 PACS1 LINC02950 ENSG00000263063 TRIM41 NTF3 PHOSPHO1 ANKRD50 ENSG00000271576 JKAMP C1QTNF9 PDGFB ENSG00000229048 CA5BP1 TNFRSF14 VHL SH2D3A DBP MRPS31P5
EOLA2-DT IL12B CC2D1B DSP-AS1 FOXM1 PTGR2 CDC42EP1 MIR548AL CHM ENSG00000227110 LOC122526780 ATXN7L3 HERPUD2-AS1 TSC22D2 TUG1 PCSK1 RAB12 CARD19 NARS1 KDM2A SNRNP70 AKAIN1 STK17A AP001372.1 AC022182.1
ENSG00000249378 EFNA5 SND1 MIR378J YIPF6 MYLK3 AL392046.1 RPL30 ENSG00000259953 ACTN4 LOC102723701 CREG1 LCLAT1 RAPGEF5 SLC9B2 TSHR SHPRH MINCR MYOM2 LNCMB1 HMGB2 LINC02210 USP22 KLC1 LAMA2
MCM8 ZNF460 ENSG00000282995 TNKS2-DT FAM157D SCYL3 DIS3 PWWP2B ENSG00000253549 CNTNAP3C LOC124905134 SMIM7 ENSG00000269706 ENSG00000256100 DIAPH1-AS1 LOC105375924 MPDZ CLEC7A MIR4669 PLSCR1 AC024267.6 SURF4 POLM LINC02015 UBE2O
NAA25 MIR548AJ1 RBKS FAM47E CPOX ENSG00000228225 STK32C ANXA1 LINC01101 ATF7IP2 GIGYF2 SLC12A4 MSC-AS1 DECR2 AC009118.2 LARP4 EP300 LINC02361 LOC101928565 RALGAPB RNF31 TTC8 UBE2R2 TMEM171 RCOR2
CPSF7 MLX HLA-DMB STEEP1 PSMA7 NFATC2IP ENSG00000244255 SGF29 ENSG00000278324 MIR520C SLC30A3 CFAP74 SH2D6 CIPC ENSG00000252192 YAE1-DT ZAN CETN3 MIR3181 SDHAP2 PADI4 SHISA5 PGRMC2 PSMA1 HNRNPLL
CPSF1P2 STK11IP AP000864.1 CEP162 ISLR2 ITPR1 PATZ1 ZDHHC7 RBM5 ZNF8-ERVK3-1 PAIP2 ZNF43 HINT1 SLC71A3P UFL1 LOC100130357 OGFR-AS1 SLC6A6 RAPH1 AC093484.2 AD000671.3 WDR47 SURF1 ENSG00000234862 BAG4
UNC80 KPTN WRNIP1 THADA ENSG00000229666 TBX10 ENSG00000228667 OARD1 WFDC21P THRA DLX1 AL158152.2 PVALB NPEPPS ASNS EHBP1-AS1 SIKE1 INTS15 F2RL2 NOTCH2NLA ENSG00000258658 DPYSL3 SDHAF2 VILL ENSG00000253882
ABTB1 MIR3142HG RGS17 CREB3 ZYG11B DEDD2 SH3BP2 XRCC6 ADA AL691403.2 PXK NEGR1-IT1 CENPP CCDC30 PRXL2B ZNF223 C1orf216 DDIT4L TSFM DYNC1H1 ENSG00000267591 ENSG00000235790 MARK1 HMGCR SNORD46
TMEM229B ENSG00000267678 C21orf91 AC016999.1 DACT3-AS1 ENSG00000259066 DDX3X MARVELD1 SH2D1B SSRP1 FBXL13 POLR3F ENSG00000226212 ENSG00000233492 AC064836.3 RPS6 TVP23A TMX1 PPARGC1A INTS6 THRAP3 TERF2 SLC38A11 ELF2 TPRG1L
BACE1 ENSG00000229598 ESYT1 CTSF VPS26C SACK1E PHF23 ATG4A DPF1 CP TRMT13 RBBP9 SLC7A5 EIF2AK1 XXYLT1 AP000692.2 PPT1 EEF1AKMT2 AC128709.1 ANTKMT FAM13A CD300LG EEF2K ECT2 C1orf174
TTC14 ENSG00000280367 ARHGEF7 LRP4 LOC283683 EPS15 RNA5SP85 ARHGAP42-AS1 TMOD1 ATRAID MIR4999 AJ003147.2 ENSG00000258653 FDX1 AC074050.2 GET1 NOSIP IQCH-AS1 OSTM1 AL117335.1 XPOTP1 H2AC15 PRSS22 IL19 Z82185.1
PDIA5 EIF3F AC051619.7 AL139246.5 ZNF322 NR4A1 AFG2A INTS6L-AS1 KDSR-DT PI16 NGRN AP001496.1 EIF5 TTC7A LOC124903372 CFAP36 CHILL1 ZNF219 PTCD2 RGS7 ENSG00000256632 HOOK2 MARVELD2 H4C12 ABLIM3
PSRC1 ESRP1 ENSG00000264630 GOLGA7 AL161937.1 MIR4309 ADAM17 NDUFB3 CYP1B1-AS1 NPC1 BAZ1B CYTOR ZNF625 CDR2-DT TMEM106B ITGB3 PSMD13 PARP4 LAMP2 SULF2 BNC2 CFAP52 MIMS1 TRAF3IP2 ASB7
LRAT ESS2 AC010834.1 NMNAT1 ENSG00000259734 CCDC170 MAVS DNAJC22 ZNF503 EIF2A FAM222A ZNF543 ATP2B4 LNCATV AHSA1 TMEM183A PRELID1 AC007922.1 ENSG00000265758 PLEKHS1 SKIL SPINT2 ENSG00000223741 GRAMD1B ENSG00000280607
ZW10 TUT4 TMEM217 MATCAP2 UBL3 LINC01115 AL355490.2 TRMT1L PITX1 NUFIP1 ENSG00000236519 KATNIP ZNF426 TMX2-CTNND1 TARBP2 GLIS2 MILR1 CTSE ZG16B MAGEF1 IMPDH1 NUTF2 ENSG00000230570 ENSG00000250243 CHKA
TDRKH-AS1 SLC25A32 TMEM14C PHC2 ACOT13 POU2AF3 TRUB2 PNPT1 RMI2 AL034548.1 RIT1 DNAJB4 USP2-AS1 LINC02159 CIMIP2C AKR1C4 SH3GL1 H3C9P HPX TRAV18 ENSG00000283619 BRSK2 TAGAP MRPL9 PGAM1
WDR36 AOAH HNRNPA0 LOC100288637 SLC8B1 NUP133 AC093512.1 CASC2 PKN2 TOR4A PPP1R37 SEZ6L2 ERCC6L LMF1 ENSG00000249746 COL4A2-AS1 MED15 MPDU1 PRAG1 PUS7L OCIAD1 LOC105374971 LRP5 SDHAF4 LAMB4
ENSG00000204055 HEXIM2 AAAS KIF13B ENSG00000223813 RPL37A COL11A2P1 DOCK5 AC005972.3 AC125603.1 ENSG00000254860 ZNF426-DT TSPAN9 DMTF1 BRD10 SNORA9 RBM22 LINC03015 IL11RA PSMA3-AS1 HEATR1 LMNTD2 CCNI2 MT-TC GDAP2
AL512488.1 GUCY1B1 LMO1 PRLHR LYRM2 ENSG00000269921 SEPTIN6 PLEKHH1 MCOLN2 ENSG00000239332 ENSG00000254483 DUSP16 TFF1 PTRHD1 GTF2IRD1 TMEM127 LINC02323 DNM1 LINC01562 LACTB ACBD3 TMEM268 TMEM140 LEPROTL1 PLAC8
CYB5D2 TMEM216 EPC1-AS1 ANKRD11-AS2 AL360182.2 OPN5 KTI12 WDR59 ENSG00000268790 TM7SF3 GRPR ETV4 BPIFB2 COA7 AC009118.1 MTERF4 CCNA2 LIG4 SLC30A9 AC018521.7 ZNF234 ATG14 DDX31 STEAP4 NR5A2
ANKRD24 ENSG00000230457 CASP4 PHKA1 LOC105376292 CWC27 OPRL1 AC007014.2 MBD2 ACTRT3 TOMM34 CBX4 SIPA1L1-AS1 LRRC56 CCDC51 NBEAL2 LINC02193 LCN2 ENSG00000256206 BRAP GRK3 GRIK4 F11 LOC100420052 AC026691.1
PIK3CB ANXA6 COXFA4L3 LOXL2 CANT1 ADGRF5 RALGAPA1P1 DDX17 FZD8 H3C6 FAM131B-AS2 GSDME RGS9 ENSG00000224897 SORD2P C6orf47 ATG2B TLCD5 ENSG00000237130 GEMIN4 ENSG00000236200 H3P34 ABCF3 BCL9L AL355607.1
ENSG00000237166 RAET1G FASTKD2 ENSG00000238063 CTSB STK25 ADGRE5 AQR GPN1 ACAD11 LYST LINC02482 ENSG00000239641 KRT8 ENSG00000272195 THAP12 PPIH ENSG00000198106 MYO9A TXN ADGRG3 IARS2 NFX1 ATP10B ENSG00000255144
GABARAPL1 NEK7 ENSG00000283155 ENSG00000278966 CDC6 PSMD3 OSTCP1 IL7 LINC02366 ENSG00000262587 IRS1 RUNDC3B FAM120AOS AUP1 LOC101927377 EIF2B4 POTEF CD63 C6 ENSG00000213160 JMJD4 RNF183 PRKCZ PHF14 ENSG00000231728
CHAC1 RGPD8 FRYL DDX59 GXYLT1 RNF103 PIGM ENSG00000228687 HSPB1 ENSG00000279609 LINC01745 TMEM185A RNU6-745P C1QTNF1-AS1 EFCAB13 KIF3B H2BC13 LINC00229 ZNF778 ENSG00000257303 SHH ZHX1-C8orf76 RASSF8-AS1 MDH1 ENSG00000226659
DDX60L RIC8A ENSG00000230813 TNFAIP8 RAN MAPK1IP1L AC021242.3 MIR449C TMEM18 ENSG00000249249 ENSG00000196605 CIAO2A LRRC8A ENSG00000267036 SNAI2 SCMH1-DT TMEM116 ENSG00000272772 SLC26A8 PDLIM1 AC027307.1 STAB1 DYNLRB2 SMIM26 AL354919.1
AL451069.2 CRIM1-DT GPR63 FBXO11 ZNF155 SNHG19 HROB FNTB LINC02875 BICRA-AS2 MECR MTRES1 RN7SKP175 MKRN1 AJUBA SLC35A5 SF3A2 RNF4 RPL36A-HNRNPH2 RPS17 STMN1 LOC124900361 PADI3 PFDN5 ZNF354A
SDC1 MAP3K20-AS1 SPTB VAMP1 SF3A1 AL807757.2 UTP14A ATG13 AC092542.1 PIGF LCE3E POLDIP2 CHEK1 RABGAP1L-DT OFD1 ENSG00000270673 SYNGR4 ZNF608 CLTA ENSG00000233806 LOC284788 C4orf46 ST7L OST4 PDE2A-AS1
AXDND1 MN1 AC009309.1 ENSG00000261071 NXF3 NDUFS7 CEP20 MON2 RFX3 KRT16 TASOR ABI2 SNORD114-11 ARL4A AC254633.1 RETNLB SYNPO2 ENSG00000255508 TMEM37 SET ENSG00000255663 ENSG00000259363 PPP4C SMG1P3 GRB7
BLOC1S5 AC010463.3 ZNF233 SCUBE2 WEE2-AS1 LOC100422188 MIR3180-5 SLC71A2 UNC45A ZNF708 LOC124903074 HERC2P2 WDR48 NUDT4 ZNF606 POU6F2 ENSG00000267179 URB1 SERINC1 TRIM4 ENSG00000235079 SCUBE1-AS1 H2AC16 DNAAF4 ENSG00000278013
HOXA10 EPHX2 ARMCX5 AC026401.1 CLEC4E ENSG00000259380 PNN ENSG00000259171 GAL3ST4 ARL6IP5 ENSG00000261242 CNTN4 PPP6R2 GS1-24F4.2 CENPC RXFP4 CPD NCLN HSD3B7 FBXO34-AS1 DGUOK LSM14A AMACR DNAJB12 IL1R1
STX6 NR4A2 ENSG00000256725 AL135934.1 ENSG00000260537 RPS26 ENSG00000216560 OSER1-DT AC080078.1 PDK2 THNSL1 COLEC11 FSCN1 VSIG10L KIAA1328 ZXDC RN7SL153P EIF2S2 ENSG00000224093 AC008764.5 ENSG00000264187 ARHGEF40 DDB2 ENSG00000175170 AC015660.2
KAT14 UBXN2A PGM3 MXD1 GIMAP6 SPDYA UQCR11 ENSG00000254843 AGAP3 TAF1A ADAP1 MXRA8 RAP1B RNF220 UGGT2 ZNF222 ENSG00000223935 AC068880.3 ENSG00000255050 ENSG00000226944 ANKRD16 VPS33A ZNF142 MIPEPP3 CCDC66
CRNKL1 CCDC40 SSH3 GTF3C2 NDUFV2 TM2D2 CAMK2N1 SLC1A5 AL645608.1 STX8 ENSG00000235734 ANKS1B COPRS ENSG00000228791 BIN1 OSER1 LOC124904890 EXOSC2 TOPBP1 DIS3L2 PMP22 CBX1 FTCD MEX3A DDX46
AC091917.3 AL137060.3 CD8A GCKR HK1 EGLN2 LINC02739 PLCB4 AC137630.3 RORA MALSU1 KCNIP3 SOX6 PEX11B C20orf202 ENSG00000274732 LINC02525 FUT6 UEVLD ZFR TRAPPC2 ADGRE3 AKR1B1 GNB1 IDH3G
H4C5 SYT17 ENSG00000274396 NKAPP1 ENSG00000245112 ARRDC2 GNB2 AP1S3 CCDC15 DTNB AL359182.1 MACROH2A1 UBALD2 ENSG00000214759 ENSA ENSG00000250839 KHDC1 ADCY7 KRABD2 ERP27 TNFSF4 POLH ZCCHC7 RNU4-11P TMEM156
PBX2 SPOUT1 ENSG00000234678 MCM4 NDUFV2-AS1 WDR90 CDK2AP1 PGBD1 ENSG00000228350 ADAR ENSG00000250634 URI1 ENSG00000235510 AC008507.2 MAP2K5-DT LOC124900372 ANKMY2 PGP ZSCAN22 NR4A3 ENSG00000233203 RNF10 VWA1 CCDC102B ENSG00000224988
LOC124903931 ENSG00000257221 GPR78 C4orf54 ENSG00000251111 CDS1 ENSG00000186854 LOX RSPH3 DAPK3 GPR55 PLAT TREX2 TRAM2-AS1 MSH5-SAPCD1 TMEM120B FMNL2 MCFD2 C2orf76 PLEKHG5 NPNT EFTUD2 RNU6-55P YJU2 SNRPA1-DT
FRRS1 TADA2A ENSG00000224032 MIR4492 KLF4 AC021785.1 REXO4 PAK4 CHI3L2 CES3 ZNRD2 PEX7 PCGF2 AC079174.1 USP27X-DT HADHA RABEP2 NDUFC2-KCTD14 AL139412.1 AL023806.1 DYNLT2B AC009269.3 MIR141 ATP13A4 EEF1D
NECTIN1 ZNF790 SLC15A3 AC010201.1 RN7SKP92 CD99P1 SUGT1-DT HOMEZ LINC01767 KIFC3 DENND3-AS1 ENSG00000255585 EEF2 AK2 TIMM50 EPN1 YBEY UIMC1 MUTYH AC008494.3 STARD6 AC010271.2 SRPK2 ENSG00000262660 ENSG00000280890
TMEM184C CDC14A PSMB8 CPNE1 DOHH USF2 AL022313.2 ENSG00000232104 MAPK1 TADA1 NPTXR PAX6 AC138123.1 SAP18 HNF1A PDE8A PTPRN2 CCNF TNFSF9 MAP3K4-AS1 TMEM131 YY1AP1 LGALS9B IPMK CA10
AL049597.2 UBE2D3 GPR146 LOC101927769 AC005280.1 PAK1 IFFO1 AL139099.4 BORCS5 ENTREP3 ITGA5 ENSG00000259826 FSIP1 LRP11-AS1 MIR4790 SLC12A6 C10orf90 WASHC2FP MICA ARPIN TUFM EXTL3 AP001269.4 AC127002.2 LINC01013
ASAP2 ACP6 ENSG00000279742 ENSG00000259215 AL031665.2 RNU1-142P ENSG00000244265 RBSN KYAT1 SANBR OXLD1 INSM2 DISP2 PARN CCDC142 C18orf54 ENSG00000266771 NAA35 FAM86B3P NOTCH1 JPH2 MCAM FAM234A ENSG00000267228 COPS8-DT
FNIP1 SLC25A45 RNF144B ENSG00000276418 ERLIN1 ASPHD1 AC010198.1 CEBPZ RNU2-2 PIM3 ENSG00000272662 MSMP PDE3B ENSG00000240766 PPIB PDE9A TET2 DYNC1I2 ATG7 PATJ POLR2M ENSG00000196951 ZNF33B DNAH3 MEGF8
LNPK PHF21A ADCY5 TPD52L1 BAG3 MIR7973-2 IFIH1 ENSG00000224361 SCLT1 ZMAT3 MAFTRR NVL CDK14 ENSG00000277986 STOM ICE2 ENSG00000260455 ANKRD37 ENSG00000278993 GRHL3 RNU1-133P IL17RB FGF1 REN KBTBD7
SLC1A1 CLK3 ENSG00000267446 FARSB RILPL2 ACVR1B BTG1 SYNE2 FAM228B CARMIL2P1 ANO3 BBOX1-AS1 SEC24B-AS1 PRMT7 FAM184A CNTLN HRAS ENSG00000259242 ORC3 ROM1 NOD1 HNRNPA1P57 SHLD3 COQ7 MAFF
